Set: PMC5974201-Data Sheet 1.XLS-Ageing Vs AD Up-Node1
Species: Homo sapiens
Database: Enrichr library Rummagene signatures
Study: PMC5974201
Set type: gene sets mined from supplementary tables of open-access papers
Resource: https://rummagene.com/

Labelled up (126):
- EIF3B (eukaryotic translation initiation factor 3 subunit B)
- SGK1 (serum/glucocorticoid regulated kinase 1)
- ZBTB16 (zinc finger and BTB domain containing 16)
- APOBEC3B (apolipoprotein B mRNA editing enzyme catalytic subunit 3B)
- NHERF1 (NHERF family PDZ scaffold protein 1)
- IKBKG (inhibitor of nuclear factor kappa B kinase regulatory subunit gamma)
- ATF7IP (activating transcription factor 7 interacting protein)
- PIK3R1 (phosphoinositide-3-kinase regulatory subunit 1)
- GMPS (guanosine monophosphate synthase)
- CCNA2 (cyclin A2)
- RHOA (ras homolog family member A)
- LYAR (Ly1 antibody reactive)
- S100A1 (S100 calcium binding protein A1)
- MYO6 (myosin VI)
- BCL2 (BCL2 apoptosis regulator)
- CYP4A11 (cytochrome P450 family 4 subfamily A member 11)
- PLCG1 (phospholipase C gamma 1)
- SP1 (Sp1 transcription factor)
- YWHAZ (tyrosine 3-monooxygenase/tryptophan 5-monooxygenase activation protein zeta)
- RAB13 (RAB13, member RAS oncogene family)
- MAX (MYC associated transcriptional regulator X)
- SF3B1 (splicing factor 3b subunit 1)
- CYFIP1 (cytoplasmic FMR1 interacting protein 1)
- APOBEC3F (apolipoprotein B mRNA editing enzyme catalytic subunit 3F)
- UBR5 (ubiquitin protein ligase E3 component n-recognin 5)
- CEBPB (CCAAT enhancer binding protein beta)
- TJP1 (tight junction protein 1)
- USF1 (upstream transcription factor 1)
- APOBEC3H (apolipoprotein B mRNA editing enzyme catalytic subunit 3H)
- KIF2A (kinesin family member 2A)
- SHH (sonic hedgehog signaling molecule)
- SOX9 (SRY-box transcription factor 9)
- RNF144A (ring finger protein 144A)
- TERF1 (telomeric repeat binding factor 1)
- NFKBIA (NFKB inhibitor alpha)
- RPS6 (ribosomal protein S6)
- ZEB1 (zinc finger E-box binding homeobox 1)
- YBX1 (Y-box binding protein 1)
- SH2B2 (SH2B adaptor protein 2)
- GABPA (GA binding protein transcription factor subunit alpha)
- UBC (ubiquitin C)
- RPLP1 (ribosomal protein lateral stalk subunit P1)
- UBE2I (ubiquitin conjugating enzyme E2 I)
- RAMP1 (receptor activity modifying protein 1)
- REST (RE1 silencing transcription factor)
- XPC (XPC complex subunit, DNA damage recognition and repair factor)
- ABCA1 (ATP binding cassette subfamily A member 1)
- TYK2 (tyrosine kinase 2)
- HSP90AA4P (heat shock protein 90 alpha family class A member 4, pseudogene)
- PLCD4 (phospholipase C delta 4)
- PINX1 (PIN2 (TERF1) interacting telomerase inhibitor 1)
- PRPF40A (pre-mRNA processing factor 40A)
- SPI1 (Spi-1 proto-oncogene)
- ARHGDIB (Rho GDP dissociation inhibitor beta)
- CNBP (CCHC-type zinc finger nucleic acid binding protein)
- GNA12 (G protein subunit alpha 12)
- RBM17 (RNA binding motif protein 17)
- FOXO3 (forkhead box O3)
- HMGCL (3-hydroxy-3-methylglutaryl-CoA lyase)
- MXI1 (MAX interactor 1, dimerization protein)
- FAM107A (family with sequence similarity 107 member A)
- LAMP1 (lysosome associated membrane protein 1)
- KCNA2 (potassium voltage-gated channel subfamily A member 2)
- CCDC85B (coiled-coil domain containing 85B)
- GLP1R (glucagon like peptide 1 receptor)
- STK11 (serine/threonine kinase 11)
- SRRM2 (serine/arginine repetitive matrix 2)
- E2F1 (E2F transcription factor 1)
- CP (ceruloplasmin)
- TOM1L1 (target of myb1 like 1 membrane trafficking protein)
- RXRA (retinoid X receptor alpha)
- TNPO1 (transportin 1)
- COMT (catechol-O-methyltransferase)
- PRKG1 (protein kinase cGMP-dependent 1)
- RAD21 (RAD21 cohesin complex component)
- HMGN3 (high mobility group nucleosomal binding domain 3)
- CYP27A1 (cytochrome P450 family 27 subfamily A member 1)
- PAK4 (p21 (RAC1) activated kinase 4)
- EDN1 (endothelin 1)
- UBE2L3 (ubiquitin conjugating enzyme E2 L3)
- RELA (RELA proto-oncogene, NF-kB subunit)
- HIPK2 (homeodomain interacting protein kinase 2)
- FLNA (filamin A)
- CYP4A22 (cytochrome P450 family 4 subfamily A member 22)
- TRIP6 (thyroid hormone receptor interactor 6)
- B2M (beta-2-microglobulin)
- HSD17B8 (hydroxysteroid 17-beta dehydrogenase 8)
- ENTPD5 (ectonucleoside triphosphate diphosphohydrolase 5)
- ILK (integrin linked kinase)
- TCEA1 (transcription elongation factor A1)
- SNRPA (small nuclear ribonucleoprotein polypeptide A)
- CTCF (CCCTC-binding factor)
- MAPK6 (mitogen-activated protein kinase 6)
- RPL12 (ribosomal protein L12)
- NR2C2 (nuclear receptor subfamily 2 group C member 2)
- HIPK1 (homeodomain interacting protein kinase 1)
- RPL23A (ribosomal protein L23a)
- FN1 (fibronectin 1)
- NEBL (nebulette)
- USP1 (ubiquitin specific peptidase 1)
- IMPDH2 (inosine monophosphate dehydrogenase 2)
- HDAC1 (histone deacetylase 1)
- NPL (N-acetylneuraminate pyruvate lyase)
- ABL1 (ABL proto-oncogene 1, non-receptor tyrosine kinase)
- APOBEC3D (apolipoprotein B mRNA editing enzyme catalytic subunit 3D)
- YWHAB (tyrosine 3-monooxygenase/tryptophan 5-monooxygenase activation protein beta)
- APOBEC3G (apolipoprotein B mRNA editing enzyme catalytic subunit 3G)
- ATN1 (atrophin 1)
- FOXO1 (forkhead box O1)
- EP300 (EP300 lysine acetyltransferase)
- RANBP2 (RAN binding protein 2)
- UBE2L5 (ubiquitin conjugating enzyme E2 L5)
- FYN (FYN proto-oncogene, Src family tyrosine kinase)
- NFE2L1 (NFE2 like bZIP transcription factor 1)
- RPS16 (ribosomal protein S16)
- HSP90AA1 (heat shock protein 90 alpha family class A member 1)
- BNIPL (BCL2 interacting protein like)
- CHD9 (chromodomain helicase DNA binding protein 9)
- CRYAB (crystallin alpha B)
- RNF114 (ring finger protein 114)
- MAFK (MAF bZIP transcription factor K)
- VIM (vimentin)
- KLF6 (KLF transcription factor 6)
- IGF1R (insulin like growth factor 1 receptor)
- ACTB (actin beta)
- GJA1 (gap junction protein alpha 1)
